primary coenzyme Q10 deficiency 1
Caenorhabditis elegans, Alliance of Genome Resources disease annotations

A primary coenzyme Q10 deficiency that has material basis in an autosomal recessive mutation of the COQ2 gene on chromosome 4q21.22-q21.23.

Identifier: DOID:0070238
Synonyms: coenzyme Q deficiency 1; COQ10D1; CoQ deficiency 1; primary CoQ10 deficiency 1; ubiquinone deficiency 1
Parent terms: is a coenzyme Q10 deficiency disease
Evidence codes: IEA electronic annotation

Associated genes (1):
- coq-2 (4-hydroxybenzoate polyprenyltransferase, mitochondrial): implicated via orthology, IEA based on COQ2 (Sce), Coq2 (Dme); IEA based on COQ2 (Hsa)
